Organism: Homo sapiens
Source: Harmonizome dataset COMPARTMENTS Text-mining Protein Localization Evidence Scores 2025
Set type: cellular component
Association: protein-cellular component associations from automated text-mining of biomedical literature
Measurement: association by text-mining

Genes (1000):
EIF4E, EIF4G1, EIF4A1, FMR1, EIF4A2, PABPC1, ELAVL1, RPS6, FXR1, EIF2S1, TIA1, G3BP1, FXR2, TIAL1, RPL10A, XRN1, EEF2, MTOR, EIF2AK4, EIF3B, GAPDH, DDX6, DCP2, EIF4B, MYC,
EIF4EBP1, UPF1, AGO2, RPL22, EIF4G2, RACK1, METTL3, RPL5, RPS6KB1, EIF1, EIF6, ZNF609, CPEB1, EIF5, AGO1, RPL11, EEF1A1, YBX1, RPS3, RPL26, EIF3H, HNRNPD, YTHDF1, EDC3, EIF4E2,
DICER1, ABCE1, HNRNPC, TP53, EIF4G3, HNRNPK, DCP1A, TNRC6A, LARP1, HNRNPA1, KCNG1, ZFP36, YTHDF3, YTHDF2, CAPRIN1, ZNF598, DDX3X, IGF2BP1, LSM1, RPL3, EIF3E, ATXN2, RPS20, RPS26, NGDN,
RPS19, EIF3D, AKT1, HSPA4, FUS, EIF4A3, PIWIL1, RPS6KB2, EIF2AK2, FAM107B, PABPN1, NCBP1, EIF4ENIF1, METTL14, PCBP1, DHX9, HNRNPA2B1, NXF1, PAPOLB, HNRNPDL, DROSHA, EIF2AK1, ELAVL4, PAPOLA, NMD3,
RPS28, EDC4, STAU1, PAPOLG, RPL38, EIF5B, EIF3G, PIWIL4, ELAVL2, TARDBP, FBL, KHSRP, EEF2K, DHX29, EIF3C, ALKBH5, UPF2, RPS10, ILF3, PCBP2, CELF1, MOV10, LIN28A, UPF3A, RPL4,
RPS25, EIF3J, RPTOR, FTO, PUM2, G3BP2, CNOT4, POTEF, RPS7, PTBP1, CNOT1, HBS1L, GCN1, RPL7, SRSF3, MDM2, INS, LTN1, RPL7A, XPO1, PIK3CA, KHDRBS1, CCND1, SRSF1, PIK3CB,
PAIP2, PIK3CG, CLSTN1, NOB1, RPS14, RPS2, PGK1, NSUN2, RPS24, SMG6, WTAP, MKNK1, CPEB3, IGF2BP2, RPS23, RPL12, EIF4H, KCNF1, RNASEL, EIF2S2, RPL35, POLI, NCBP2, CYFIP1, PARN,
MRRF, EIF4EBP2, YTHDC1, MBNL1, HIF1A, LTV1, HSP90AB1, HSP90AA1, CAMK2A, TSC2, RPL23A, RPS8, SLBP, CSDE1, PTEN, ADAR, ALKBH1, ZFP36L1, PUM1, EIF2AK3, NPM1, HNRNPL, SLC25A21, SLCO6A1, RPS15,
MTREX, MAP1B, SMG5, UBAP2L, SDHC, SKIC2, CPEB4, STAU2, RPL13A, TDRD3, RPL28, ATF4, NOP2, DHX36, LLGL1, CPEB2, GOLPH3, LSM14A, LSG1, RPS5, EIF2S3, EIF3F, IGF2, EIF3M, RRM1,
BDNF, TSR1, CTNNB1, PABPC4, DDX25, SYNCRIP, PAIP1, HNRNPH2, RPLP0, RBM4, RPS29, MBNL2, RPS9, RIOK2, H3-4, GEMIN5, EIF4E3, IGF2BP3, DGCR8, LARP6, EIF3I, LSM2, PUM3, EIF2D, HERC5,
MBNL3, DIS3L2, H3-5, SMG7, CCNL2, H3-7, FOS, RPL6, MAGOHB, BYSL, PNO1, RRM2, ASCC3, SERBP1, RPL41, RPL18, TNF, BUD23, TENT2, DKC1, GRSF1, CDPF1, BCL2, RPL32, TGFB1,
LSM4, HNRNPH1, RPL29, METTL1, AGO3, LARP4, NONO, RPL35A, NOP56, YTHDC2, EGFR, JUN, CNBP, RBM8A, CDK1, TUT4, RPL14, DNAJC2, MMUT, DDX5, RBM3, CASP3, PDCD4, HSPA8, VCP,
HNRNPF, RIGI, TRMT112, DNAH8, GIGYF2, UBA52, SRC, EDF1, EIF2B5, RPL36A, ARC, DNAJB1, SRSF2, TRIM71, RPL19, U2AF2, CNOT6, SFPQ, XBP1, DIS3, QKI, PATL1, NSUN5, FTSJ1, RPS6KA1,
CDK2, DHPS, CNOT7, EIF4EBP3, CNOT3, E2F1, TENT4B, MSI1, ALYREF, TUT7, VIRMA, DAZL, IL6, XIAP, CKAP4, UPF3B, TNP2, SMG1, PUS7, SEC61A1, EXOSC10, PABPC3, PRM2, POU5F1, RICTOR,
EGF, NIP7, ZC3H12A, DHX15, GLE1, IFNG, SOX2, DDX1, MLST8, CTIF, TMC6, NEMF, SIGLEC12, METTL16, RPL27, GFM1, RPL8, RPL30, PRMT1, HNRNPU, CASC3, PTBP2, CCNA2, DOHH, LIN28B,
DAZ1, RC3H1, IFNB1, ZNF692, RPS16, PNPT1, SNAI1, PABPC1L, NOP58, ISG15, ATP7A, TRIM25, EIF3K, ATM, RPL9, STAT3, EEF1B2, GNL2, MAPK3, RPS17, YBEY, RIOK1, LGALS4, TBP, RABIF,
MRTO4, CDKN2A, HSPA5, RHEB, POLR2L, LARP4B, GTPBP2, RPL37, RPL31, AGO4, ANXA5, RPSA, CIRBP, APP, RBFOX1, PURA, DND1, RPL39, CALM3, YBX2, EIF3L, EBNA1BP2, MYH14, IL1B, NXT1,
ZFP3, GRM5, PIWIL2, DDX56, ERBB2, SRP54, HDLBP, NANOG, CREB1, CELF2, DDX17, NUFIP2, ANG, PPEF1, PPP1R15A, CNOT2, IGF1, ELAVL3, RPL36AL, WDR12, RPS27, LARP1B, CCNB1, METTL5, GRIA1,
EIF3A, HPRT1, RPS6KA3, RBFOX2, PKM, ADCY10, PARP1, RPL21, RPS3A, BCL2L1, TUT1, PAICS, IGF1R, NCBP3, WDR4, TNP1, PDCD11, RPS18, ESR1, XPO5, TRMT6, CD4, IFNA1, SSB, RPL34,
RPF2, GSK3B, RBM38, CDK4, ILF2, DDX39B, ATF6, EPAS1, EPRS1, EZH2, ERI1, MCL1, TRDMT1, PWP2, MSI2, RBMX, RPL27A, RPLP1, CCNA1, ZC3HAV1, XRN2, SRSF10, SHPRH, BOLL, SNRPA,
H2BC21, RPS6KA2, NUFIP1, HMGA2, NSA2, ZC3H13, GTPBP4, ALKBH3, NUTF2, CNOT9, WDR74, CALML3, CALML5, AKT1S1, ALKBH8, CALML6, CALML4, NAT10, RPL36, PIK3C3, ERN1, TBL1X, SRP9, EEF1A2, CTRL,
ACO1, AARS1, HNRNPR, TRMT61A, SRSF7, HNRNPAB, HNRNPM, ZCCHC4, FBXW7, BOP1, RPS21, UBTF, GLB1, RPS13, RPL15, SOD1, RPL3L, UCHL1, RRP8, RRP12, STUB1, MATR3, CCND3, EIF5AL1, FTSJ3,
ZFP36L2, EEF1G, EGR1, RPS27L, HNRNPA0, HIPK3, RPS15A, URB1, CSF2, CD8A, CHD7, DRG2, PABPC5, NOVA1, MECP2, CANX, RIDA, FOXO3, MKNK2, ZFC3H1, TOP3B, UBP1, IFIH1, LSM14B, SKIC3,
CDKN1B, SH2D3A, NME2, MAPKAP1, MIF4GD, POLR2A, TCHP, HDAC6, MDN1, H1-6, DIMT1, MYB, ATF5, RPL7L1, UNC119, ATP5IF1, HARS1, PGK2, LSM12, SNU13, PELO, IL2, UBA7, PPP1R15B, PRMT5,
NFKB1, MTDH, USP32, PARP12, GFAP, OLA1, SRSF5, TG, POLR2D, MAP2K1, NTN1, RNPS1, CHEK1, MAPT, EWSR1, PA2G4, MOV10L1, RWDD1, CDK6, DNMT1, SRSF6, DHFR, ALDH1L1, ZCCHC7, TSR2,
TUG1, CNOT6L, CNOT8, ZEB1, HNRNPA3, RAD51, RPS11, MYCN, DENR, HRAS, SMN1, ANKRD52, FN1, DNAJC21, DDIT4, DAZAP1, DDX4, DHX30, BRCA1, SIRT1, ATXN1, ADA, GATA1, KAT6B, H4C15,
IRF3, GRIA2, SMN2, DXO, DYRK3, DCPS, INSR, DLGAP3, KTN1, CBLL1, PNLDC1, SRY, H1-8, H2AC20, KLF4, FGF13, BAG1, MDM4, EIF2B3, THOC2, STAT1, PCNA, CYFIP2, DDX39A, EP300,
MAVS, PRCD, ZNF569, BTN3A3, DTD1, NUDT21, ZC3H15, IFIT1, PES1, TFRC, RRBP1, MARS1, CD274, ATAT1, DIS3L, NSUN6, HSPB1, SSR1, FOXM1, SKIC8, SNRNP200, TRMT10A, LOX, KAT2B, PEX19,
CALR, GCDH, APOBEC3G, CLUH, SDHB, YY1, ASCC2, BIRC5, RNMT, CD34, RNASET2, ZNF629, PRKRA, ZNF763, ANKZF1, ZNF44, ZNF501, H4C7, ZNF436, CYCS, IMPDH2, BACE1, SLC2A1, AVEN, CD44,
TNPO1, RPL22L1, RHOA, CCND2, ULK1, CHEK2, FOXO1, VCL, CCDC124, PABPC1L2A, HDAC1, RNASE7, CXCL1, CTU1, RPS4X, FKBP1A, SRP14, U2AF1, GRWD1, SRSF11, MAPK1, MCTS1, POLR1A, ABL1, ESRP1,
MMP9, JUND, PRRC2C, CTRB1, EXOSC8, MT1E, CTRB2, NRAS, YBX3, EXOSC2, PTPRC, HOMER1, RCL1, RSL24D1, HDAC9, KAT2A, ERVW-1, WT1, NHP2, EXOSC5, TERT, NOP53, PABPC4L, RBFOX3, CSTF2,
PSMD5, METTL18, TNRC6B, HSPB3, GTF3A, TOMM20, ATF3, RC3H2, POLR2G, UQCRFS1, UBA1, HSPD1, CCL2, GADD45A, CPSF6, NOP10, YAP1, ANXA2, PRKACB, IL3, CYP2B6, DCP1B, MYOD1, PTGDR, ROBO3,
DNAJC3, SNCA, IREB2, BTRC, RPL10L, ADARB2, IL10, NSUN3, PRMT3, CXCL8, PRRC2B, CEBPD, RBIS, MARS2, RTCB, RRS1, KDM1A, ZFP1, UBE3A, DUSP12, PAK1IP1, MAPKAPK2, ACTG1, SHANK3, RIPK2,
USP18, MEX3B, LMNB1, HSPB2, GRM1, SEC63, GAP43, AKR1C3, UTP18, ZEB2, THOC5, PRKDC, SYN1, DNMT3A, TAF10, APAF1, ADAT3, CES3, FAU, TENT4A, PRKACG, ATG7, HSPA1B, MRLN, PSPC1,
ETS1, EIF1AX, GEMIN2, SAMD4A, NGF, NAA15, SRSF4, AKT2, OPRM1, TYMS, UBR1, TARS3, PAX6, DEPTOR, NOCT, MAEL, LIMK1, PRG2, NUDT16, H1-0, ITGAM, B2M, TCOF1, UBE2L6, EXOSC4,
SECISBP2, OAS1, NBDY, PTGS2, RPLP2, IMPDH1, EXOSC3, SQSTM1, PEX5, DDX20, METTL8, NSUN4, ABCF1, TMA7, TLR4, CRABP2, GEMIN4, LSM8, LYPLA1, LDHA, CDK9, ELP3, TRIM3, BRAF, CPSF1,
ARID5A, IFIT3, CWC22, UTP14A, SMCP, RRN3, DDIT3, BAX, DNMT3B, PEX7, PRNP, MAT2A, REST, IL1A, KITLG, TARS1, SMG8, BECN1, BMS1, PPP1R8, IRF1, ENO1, CDKN3, RPL39L, ALPP,
APOBEC1, TARS2, SMG9, NUCB1, GRIN2A, CSH1, SNAI2, PNRC2, POMC, RBM7, MX1, LSM7, PYDC1, FTH1, UBQLN2, UFM1, CCNE1, RALY, NTRK2, TBK1, IRS1, H2AX, SHFL, STRIT1, CARM1,
CDH2, AKT3, KIT, LMNB2, PCIF1, EMX1, IRF7, ASB2, TDRD6, RB1, METTL2A, CEBPB, METTL13, CMTR1, COX4I1, RRP9, DAB2, NOTCH1, TDRD9, TRIM26, DDX46, ELF2, BRD4, SKP1, METTL4,
UTP4, KRR1, NES, NAB2, GAD1, NRXN1, TACC3, CSH2, IARS1, ATG5, MCM5, RUNX1, IFRD1, LMNA, LRPPRC, RPS4Y2, EIF5A2, SUMO1, RPN1, PRPF8, HSP90B1, ATXN2L, ZFP2, SERPINA5, GBP2

Gene set: Polysome
A multiribosomal structure representing a linear array of ribosomes held together by messenger RNA. They represent the active complexes in cellular protein synthesis and are able to incorporate amino acids into polypeptides both in vivo and in vitro. (Gene Ontology, GO_0005844)
Link: http://amigo.geneontology.org/amigo/term/GO:0005844
